Disease: autosomal recessive nonsyndromic deafness 1A
Species: Homo sapiens
Database: Alliance of Genome Resources disease annotations
Description: An autosomal recessive nonsyndromic deafness that is characterized by prelingual onset with usually stable hearing loss and has material basis in mutation in the GJB2 gene on chromosome 13q12.
Identifier: DOID:0110475
Synonyms: autosomal recessive deafness 1A; AUTOSOMAL RECESSIVE DEAFNESS TYPE 1A; AUTOSOMAL RECESSIVE NONSYNDROMIC HEARING LOSS 1A; DFNB1A; digenic deafness GJB2/GJB3; digenic deafness GJB2/GJB6
Parent terms: is a autosomal recessive nonsyndromic deafness; is a digenic disease
Evidence codes: IAGP association of genotype and phenotype; IEA electronic annotation

Associated genes (3):
- GJB6 (gap junction protein beta 6): implicated, IAGP | implicated via orthology, IEA based on Gjb6 (Mmu)
- GJB2 (gap junction protein beta 2): implicated, IAGP | implicated via orthology, IEA based on Gjb2 (Mmu)
- GJB3 (gap junction protein beta 3): implicated, IAGP
